Organism: Rattus norvegicus
Source: Gene Ontology annotations
Aspect: biological process
Evidence codes: IBA biological aspect of ancestor; IEA electronic annotation; ISO sequence orthology

Genes annotated directly (5):
- Bbln (bublin coiled coil protein): acts upstream of or within, ISO
- Sbno2 (strawberry notch homolog 2): acts upstream of or within, ISO
- Tnfrsf11a (TNF receptor superfamily member 11A): acts upstream of or within, ISO | involved in, IBA
- Ocstamp (osteoclast stimulatory transmembrane protein): involved in, IEA; ISO
- Oscar (osteoclast associated Ig-like receptor): acts upstream of or within, ISO

Further genes annotated to more specific terms (5):
Tcta, Cd109, Sh3pxd2a, Dcstamp, Cd81

GO term: multinuclear osteoclast differentiation
The process in which a relatively unspecialized monocyte acquires the specialized features of a multinuclear osteoclast. An osteoclast is a specialized phagocytic cell associated with the absorption and removal of the mineralized matrix of bone tissue.
Identifier: GO:0072674
Parent terms: is a osteoclast differentiation
Child terms with annotated genes: osteoclast fusion (6)
